# WP_NA_K_ATPASE_SRC_SIGNALING

Organism: Mus musculus
Source: MSigDB 2026.2.Mm, WikiPathways

Na K ATPase Src signaling

Members (95):
Akt1, Akt2, Akt3, Apaf1, Araf, Atp1a1, Atp1b1, Bad, Bcar1, Bcl2, Birc2, Birc3, Blk, Braf, Casp3, Casp9, Cav1, Cav2, Cav3, Ccnd1, Ccnd2, Ccnd3, Crk, Crkl, Ctnnb1,
Cycs, Cyct, Dock1, Egfr, Elk1, Erbb2, Fgr, Flt1, Fyn, Grb2, Gsk3b, Hck, Hras, Igf1r, Ilk, Jun, Kdr, Map2k1, Map2k2, Map2k3, Map2k5, Map2k6, Mapk1, Mapk12, Mapk4,
Mapk6, Mapk7, Mapk8, Mapk9, Met, Mtor, Pak1, Pak2, Pak3, Pak4, Pak5, Pak6, Pdgfra, Pdgfrb, Pik3ca, Pik3cb, Pik3cd, Pik3cg, Pik3r1, Pik3r2, Pik3r4, Pik3r5, Pten, Ptk2, Ptk6,
Rac1, Rac2, Rac3, Raf1, Rap1a, Rap1b, Rapgef1, Selenop, Shc1, Shc3, Sos1, Src, Srms, Styk1, Tesk2, Tnk1, Tnk2, Txk, Vav1, Xiap

Exact source: WP5051
